Organism: Homo sapiens
Source: Harmonizome
curated annotations of genes with biological processes

## protein arginylation
The conjugation of arginine to the N-terminal aspartate or glutamate of a protein; required for the degradation of the protein via the ubiquitin pathway. (Gene Ontology, GO_0016598)
Genes: ATE1, LIAT1

## hormone secretion
The regulated release of hormones, substances with a specific regulatory effect on a particular organ or group of cells. (Gene Ontology, GO_0046879)
Genes: EDN1, EDN3, EXOC3L1, FFAR4

## negative regulation of eosinophil degranulation
Any process that stops, prevents, or reduces the rate of eosinophil degranulation. (Gene Ontology, GO_0043310)
Genes: CCR2

## response to genistein
Any process that results in a change in state or activity of a cell or an organism (in terms of movement, secretion, enzyme production, gene expression, etc.) as a result of a genistein stimulus. (Gene Ontology, GO_0033595)
Genes: UGT3A2

## cellular response to X-ray
Any process that results in a change in state or activity of a cell (in terms of movement, secretion, enzyme production, gene expression, etc.) as a result of X-ray radiation. An X-ray is a form of electromagnetic radiation with a wavelength in the range of 10 nanometers to 100 picometers (corresponding to frequencies in the range 30 PHz to 3 EHz). (Gene Ontology, GO_0071481)
Genes: ATM, NIPBL, NUCKS1, PRAP1

## protein side chain deglutamylation
The removal of a glutamate residue from the side chain of a protein. Glutamate side chains are added to glutamic acid residues within the primary protein sequence during polyglutamylation. (Gene Ontology, GO_0035610)
Genes: AGBL1, AGBL2, AGBL3, AGBL4, AGBL5, AGTPBP1

## response to mitochondrial depolarisation
Genes: AMBRA1, ATG14, BECN1, GPS2, SQSTM1

## regulation of amine transport
Any process that modulates the frequency, rate or extent of the directed movement of amines into, out of or within a cell, or between cells, by means of some agent such as a transporter or pore. (Gene Ontology, GO_0051952)
Genes: CHRNA3, SLC17A8

## CMP-N-acetylneuraminate biosynthetic process
Genes: CMAS, GNE, NANP, NANS

## quinolinate catabolic process
The chemical reactions and pathways resulting in the breakdown of quinolinate, the anion of quinolinic acid, also known as 2,3-pyridinedicarboxylic acid. (Gene Ontology, GO_0034213)
Genes: QPRT

## negative regulation of hair cycle
Any process that stops, prevents, or reduces the frequency, rate or extent of the cyclical phases of growth (anagen), regression (catagen), quiescence (telogen), and shedding (exogen) in the life of a hair. (Gene Ontology, GO_0042636)
Genes: TRPV3

## glomerulus vasculature morphogenesis
Genes: BMP4

## regulation of synaptic vesicle endocytosis
Any process that modulates the frequency, rate or extent of synaptic vesicle endocytosis. (Gene Ontology, GO_1900242)
Genes: ABCA13, LRRK2, NLGN1, ROCK1, TOR1A

## 1-phosphatidyl-1D-myo-inositol 4,5-bisphosphate metabolic process
Genes: PIP4K2A, PIP4K2B, PIP4K2C, TIPE3

## allantois development
Genes: BMP5, BMP7

## regulation of cardiocyte differentiation
Genes: EGFR, SOX17

## blood vessel lumenization
The process in which a developing blood vessel forms an endothelial lumen through which blood will flow. (Gene Ontology, GO_0072554)
Genes: RBPJ

## negative regulation of glutamate metabolic process
Any process that stops, prevents, or reduces the frequency, rate or extent of glutamate metabolic process. (Gene Ontology, GO_2000212)
Genes: ATCAY

## positive regulation of collateral sprouting
Any process that activates or increases the frequency, rate or extent of collateral sprouting. (Gene Ontology, GO_0048672)
Genes: BCL11A, BDNF, SEMA4D

## lipid tube assembly
The aggregation, arrangement and bonding together of a set of macromolecules to form a macromolecular complex that contains a tube of lipid surrounded by a protein coat involved in membrane shaping of vesicle membranes as the fuse or undergo fission. (Gene Ontology, GO_0060988)
Genes: BIN1, SNX9

## glycolipid transport
The directed movement of glycolipids, compounds containing (usually) 1-4 linked monosaccharide residues joined by a glycosyl linkage to a lipid, into, out of or within a cell, or between cells, by means of some agent such as a transporter or pore. (Gene Ontology, GO_0046836)
Genes: CLN3, CPTP, NPC2, PLTP, RFT1, SFTPA2

## positive regulation of epinephrine secretion
Any process that activates or increases the frequency, rate or extent of the regulated release of epinephrine. (Gene Ontology, GO_0032812)
Genes: CARTPT

## forebrain cell migration
The orderly movement of a cell from one site to another at least one of which is located in the forebrain. (Gene Ontology, GO_0021885)
Genes: FOXB1, TYRO3

## epinephrine secretion
The regulated release of epinephrine by a cell. Epinephrine is a catecholamine hormone secreted by the adrenal medulla and a neurotransmitter, released by certain neurons and active in the central nervous system. (Gene Ontology, GO_0048242)
Genes: CPAMD8

## erythrocyte enucleation
Genes: NEMP1

## lycopene catabolic process
Genes: BCO2

## auditory receptor cell development
The process whose specific outcome is the progression of an auditory receptor cell over time, from its formation to the mature structure. Cell development does not include the steps involved in committing a cell to a specific fate. (Gene Ontology, GO_0060117)
Genes: PDZD7, SLC4A7, TOMT, USH1C

## nucleic acid biosynthetic process
Genes: POLD1, POLD2, POLD3, POLL, TERT, TYMS

## pulmonary valve formation
The developmental process pertaining to the initial formation of the pulmonary valve from unspecified parts. This process begins with the specific processes that contribute to the appearance of the discrete structure and ends when the structural rudiment is recognizable. (Gene Ontology, GO_0003193)
Genes: GJA5, TBX20

## midgut development
The process whose specific outcome is the progression of the midgut over time, from its formation to the mature structure. The midgut is the middle part of the alimentary canal from the stomach, or entrance of the bile duct, to, or including, the large intestine. (Gene Ontology, GO_0007494)
Genes: FOXF1, FOXL1, SMOX


Collection: GO Biological Process Annotations 2025
